Organism: Homo sapiens
Source: Enrichr library Rummagene kinases
Set type: gene sets mined from supplementary tables of open-access papers
Resource: https://rummagene.com/

Genes (18):
TP73, ZBTB18, GRIK2, ATP10A, SEMA6A, INSYN2B, DBNDD1, SYN3, HSPH1, ST8SIA1, RPRM, RAPGEF4, ACSBG1, TFCP2L1, EML5, FNIP1, RANBP17, PKD2

Gene set: PMC10299999-41467 2023 38810 MOESM1 ESM.pdf-13-MAP3K15 MAP3K15
Study: PMC10299999
